# NONHSAG006772

Organism: Homo sapiens
Source: miEAA, NPInter mature

microRNAs (11):
- hsa-miR-130a-3p
- hsa-miR-181b-3p
- hsa-miR-216a-3p
- hsa-miR-23a-3p
- hsa-miR-23b-3p
- hsa-miR-23c
- hsa-miR-27b-3p
- hsa-miR-3681-3p
- hsa-miR-4262
- hsa-miR-582-3p
- hsa-miR-758-3p
